# molecular_function

Organism: Sus scrofa
Source: Gene Ontology annotations
Aspect: molecular function
Further genes annotated only to more specific terms: 16049
Evidence codes: IEA electronic annotation; ND no data

A molecular process that can be carried out by the action of a single macromolecular machine, usually via direct physical interactions with other molecular entities. Function in this sense denotes an action, or activity, that a gene product (or a complex) performs.

Genes annotated directly (2):
- MIR105-1 (microRNA mir-105-1): enables, IEA
- MIR105-2 (microRNA mir-105-2): enables, IEA

Genes annotated directly: enables, ND (9):
ARMCX2, DENND11, F1RM21, FAM43A, FBXL16, I3LI30, ITGBL1, LHFPL2, VSTM2A

Identifier: GO:0003674
Synonyms: molecular function
Child terms with annotated genes: cytoskeletal motor activity (104); catalytic activity (5476); signal sequence receptor activity (9); structural molecule activity (787); transporter activity (1153); binding (10076); electron transfer activity (49); antioxidant activity (62); cargo receptor activity (61); protein folding chaperone (70); translation regulator activity (38); molecular transducer activity (2456); molecular adaptor activity (866); molecular function regulator activity (1944); molecular carrier activity (232); transcription regulator activity (1576); general transcription initiation factor activity (47); molecular sequestering activity (69); molecular template activity (1); fusogenic activity (35); ATP-dependent activity (551); RNA folding chaperone (5); protein-containing complex destabilizing activity (13); protein-containing complex stabilizing activity (6); pore-forming activity (3); membrane destabilizing activity (8); molecular tag activity (15); membrane bending activity (1); translation factor activity (72)
